Organism: Mus musculus
Source: Gene Ontology annotations
Aspect: biological process
Evidence codes: IEA electronic annotation; IMP mutant phenotype; ISO sequence orthology; ISS sequence or structural similarity

Genes annotated directly (9):
- Akt1 (Akt serine/threonine kinase 1): acts upstream of or within, ISO
- Ank2 (ankyrin 2, brain): involved in, IMP (occurs in cardiac muscle cell) PMID:11781319; IMP PMID:15178757; ISO
- Ddrgk1 (DDRGK domain containing 1): involved in, ISS; IEA; ISO
- Gabarapl2 (GABA type A receptor associated protein like 2): involved in, ISS; IEA; ISO
- Ppp1r15a (protein phosphatase 1, regulatory subunit 15A): involved in, ISO
- Sting1 (stimulator of interferon response cGAMP interactor 1): acts upstream of or within, ISO | involved in, IEA; ISO
- Ubac2 (ubiquitin associated domain containing 2): acts upstream of or within, ISO
- Vapa (vesicle-associated membrane protein, associated protein A): involved in, ISS; IEA; ISO
- Ywhae (tyrosine 3-monooxygenase/tryptophan 5-monooxygenase activation protein, epsilon polypeptide): involved in, IEA; ISO

Further genes annotated to more specific terms (15):
Erlec1 Fkrp Frey1 Gbf1 Gja1 Grik5 Hspa5 Insig1 Insig2 Kdelr1 Kdelr2 Kdelr3 Os9 Pck1 Rer1

GO term: protein localization to endoplasmic reticulum
A process in which a protein is transported to, or maintained in, a location within the endoplasmic reticulum.
Identifier: GO:0070972
Synonyms: protein localisation in endoplasmic reticulum; protein localization in endoplasmic reticulum; protein localization in ER
Parent terms: is a protein localization to organelle
Child terms with annotated genes: maintenance of protein localization in endoplasmic reticulum (15); protein localization to endoplasmic reticulum tubular network (1)
